# AS7

Organism: Caenorhabditis elegans
Source: WormBase anatomy annotations

Ventral cord motor neuron, innervates dorsal muscles, no ventral counterpart

Genes expressed here (12):
- ace-2 (Carboxylic ester hydrolase): WBPaper00049020
- unc-17 (Vesicular acetylcholine transporter unc-17): WBPaper00049020 | enriched, WBPaper00061651
- mab-5 (Homeobox protein mab-5): WBPaper00060123; WBPaper00062521
- unc-3 (Transcription factor unc-3): WBPaper00059042 | enriched, WBPaper00061651
- unc-53 (Adapter protein unc-53;Calponin-homology (CH) domain-containing protein): WBPaper00005353 | enriched, WBPaper00061651
- coq-8 (Atypical kinase coq-8, mitochondrial): WBPaper00027036
- unc-55 (Nuclear hormone receptor unc-55): WBPaper00041941
- lin-41 (Protein lin-41): WBPaper00061922
- lin-39 (Homeobox protein lin-39): WBPaper00059042; WBPaper00060123; WBPaper00062521 | enriched, WBPaper00061651; WBPaper00066550
- unc-62 (Homeobox protein unc-62): WBPaper00060123 | enriched, WBPaper00061651
- cho-1 (High-affinity choline transporter 1): WBPaper00049020 | enriched, WBPaper00061651
- unc-8 (Degenerin unc-8): WBPaper00060815

Genes expressed here: WBPaper00060123 (20):
- ceh-100 (Homeobox domain-containing protein)
- ceh-13 (Homeobox protein ceh-13)
- ceh-18 (Homeobox protein ceh-18;POU domain protein)
- ceh-20 (Homeobox protein ceh-20)
- ceh-21 (Homeobox protein ceh-21)
- ceh-30 (Homeobox protein ceh-30)
- ceh-38 (Homeobox protein ceh-38;One cut domain family member)
- ceh-39 (Homeobox protein ceh-39)
- ceh-41 (Homeobox domain-containing protein)
- ceh-44 (Homeobox protein cut-like ceh-44)
- ceh-48 (One cut domain family member)
- ceh-58 (Homeobox domain-containing protein)
- ceh-74 (Homeobox domain-containing protein)
- ceh-82 (Homeobox domain-containing protein)
- ceh-88 (Homeobox domain-containing protein)
- ceh-89 (Homeodomain-only protein)
- nsy-7 (Transcription factor nsy-7)
- unc-4 (Homeobox protein unc-4)
- zag-1 (Zinc finger E-box-binding homeobox protein zag-1)
- zfh-2 (Zinc Finger and Homeobox;Zinc finger homeobox protein 4;Zinc finger protein)

Genes expressed here: enriched, WBPaper00061651 (70):
acr-14 acr-2 acs-2 C08G9.1 C26D10.6 cle-1 cmd-1 cpna-5 eat-6 elt-1 exc-7 F13E9.11 F22F1.2 F28E10.1 F38B6.6 F46C5.2 F47D12.3 F57A8.1 frm-1 gpd-2 hecw-1 hil-2 his-24 his-62 K07C11.7
K09E4.4 K09F6.10 K09F6.13 K09F6.9 lep-5 lfi-1 lin-42 lntl-1 lron-14 mab-9 madd-4 mig-1 ND6 nlp-21 nlp-9 nlr-1 npr-2 nssp-78 odr-2 oig-5 rab-3 rol-6 rrn-3.1 sax-7 sng-1
snt-1 spc-1 sup-1 T10B5.4 tba-1 tbb-2 tpan-1 twk-13 twk-30 twk-43 twk-7 unc-44 unc-70 unc-77 unc-80 W05E10.5 Y53F4B.45 ZK742.6 ZK757.2 zyx-1

Genes expressed here: enriched, WBPaper00061651; WBPaper00066550 (10):
aqp-2, C13A2.12, F43C9.2, F53F8.6, gbb-2, linc-25, rplp-0, tsp-7, unc-54, zzz-1

Genes expressed here: enriched, WBPaper00066550 (58):
- acc-1 (Acetylcholine-gated chloride channel subunit acc-1;Ligand-gated ion channel 50)
- acr-18 (AcetylCholine Receptor)
- arrd-22 (Arrestin C-terminal-like domain-containing protein)
- ben-1 (Tubulin beta chain)
- C09G1.4 (uncharacterized protein)
- ccb-2 (SH3 domain-containing protein)
- cutl-19 (Cuticlin-like protein 19)
- dbl-1 (Protein dbl-1)
- dct-1 (NIP3 homolog)
- dhs-17 (Retinol dehydrogenase 14)
- egl-23 (Potassium channel domain-containing protein)
- F08D12.12 (RING-type domain-containing protein)
- F08F3.1 (uncharacterized protein)
- F08G5.19 (ncRNA)
- F08G5.3 (BMERB domain-containing protein;Mnd1 domain-containing protein)
- F11D5.1 (PH domain-containing protein;uncharacterized protein)
- F35A5.8 (BAR domain-containing protein;SH3 domain-containing GRB2-like protein B1)
- F42C5.9 (PH domain-containing protein)
- F54E4.3 (DUF19 domain-containing protein)
- fmil-1 (GAIN-B domain-containing protein)
- gei-3 (HMG box domain-containing protein)
- glb-2 (GLOBIN domain-containing protein)
- glb-7 (Globin domain-containing protein)
- H14E04.2 (Winged helix-turn-helix domain-containing protein)
- hot-6 (Protein quiver)
- K03H6.5 (G-protein coupled receptors family 1 profile domain-containing protein)
- kcnl-2 (Calmodulin-binding domain-containing protein)
- linc-7 (ncRNA)
- M7.8 (aralkylamine N-acetyltransferase)
- mdt-26 (TFIIS N-terminal domain-containing protein)
- nosr-1 (BZIP domain-containing protein)
- nssp-16 (Neuropeptide-Like Protein)
- nssp-19 (Neuropeptide-Like Protein)
- pab-1 (Polyadenylate-binding protein)
- pha-1 (F-box domain-containing protein;FTH domain-containing protein)
- pmp-3 (ATP-binding cassette sub-family D member 4)
- pxn-1 (Peroxidasin homolog pxn-1)
- rfc-1 (Replication factor C subunit 1)
- rpl-13 (Large ribosomal subunit protein eL13)
- rpl-36A (Large ribosomal subunit protein eL42)
- rps-19 (Small ribosomal subunit protein eS19)
- rps-23 (Small ribosomal subunit protein uS12)
- soem-1 (Protein soem-1)
- T19C3.3 (uncharacterized protein)
- tsp-9 (Tetraspanin)
- twk-39 (Potassium channel domain-containing protein)
- twk-40 (Potassium channel domain-containing protein)
- twk-48 (Potassium channel domain-containing protein)
- unc-31 (Calcium-dependent secretion activator)
- unc-64 (Syntaxin-1A homolog)
- unc-68 (Ryanodine receptor)
- vha-13 (V-type proton ATPase catalytic subunit A)
- W10C4.1 (G-protein coupled receptors family 1 profile domain-containing protein)
- Y40C5A.4 (G-protein coupled receptors family 1 profile domain-containing protein;GP-PDE domain-containing protein)
- Y48A6C.4 (Pre-rRNA-processing protein Ipi1 N-terminal domain-containing protein)
- Y72A10A.1 (F-box domain-containing protein;F-box/FBD/LRR-repeat protein;FBD domain-containing protein)
- ZC155.2 (Histone H2A/H2B/H3 domain-containing protein)
- zig-8 (Zwei Ig domain protein zig-8)

Identifier: WBbt:0003909
Parent terms: is a ventral cord neuron; is a AS neuron
